Set: GTEx Heart 20-29 vs 40-49
Species: Homo sapiens
Database: Harmonizome dataset GTEx Tissue-Specific Aging Signatures
Description: aging signature described by "GTEx [Tissue] [Background Age] vs [Sample Age]" (Genotype Tissue Expression)
Set type: tissue sample
Association: gene-tissue sample associations by differential expression of gene across tissue samples
Measurement: gene expression by RNA-seq

Increased expression (104):
EPOR ING5 SYCE2 RGL3 SLC5A10 DDB2 SPATA6L DHRS3 EDA2R SRRM1 PAAF1 NPC1L1 INPP5B RPL13P12 IGSF1 LRRC56 C2orf92 HSD17B14 TBX19 RBM5 TMEM63A TTLL3 PIPOX PTCHD4 SOCS2-AS1
CFAP57 LIPH ANXA2R-AS1 RPH3AL-AS1 SAXO4 PJVK CFAP91 SPACA9 MNMIP1 CCDC102A TLR9 VIT B4GAT1-DT LINC00304 NPHP3 TSSK3 SLC5A9 WASH8P RBM33 NFATC4 ENO2 EBF4 ADAMTS9-AS2 TNN UBQLNL
CXCR1 LINC00294 SNX33 MRNIP LMCD1-AS1 SPATA18 ALOX12-AS1 ADCY2 PLA2G5 CLK1 TLDC2 PRCD NMRK1 SPIN4 TTC28-AS1 NXF3 NISCH ZNF337 BMP4 RHBDF1 DPH7 RFX3-DT MYO15A BAIAP2 LOC102723566
ABCA6 CAMKK1 LOC100506235 NBR2 TMEM91 PODNL1 PLEKHA6 NPIPB14P CLK3 PARP15 SYTL1 PROCA1 FBXL2 DNASE1L3 NPIPB12 HAUS7 LZTS3 MDGA1 FTX TMEM100 ARMCX4 KAT2A HOXC6 CENATAC COL24A1
ESPN SRSF5 EOLA2-DT NLRP1

Decreased expression (153):
IER3IP1, PPA1, CXADR, SEPHS2, RCAN3, ICA1, POLE3, MRPL15, PPP2CA, ETNPPL, CDC42, RAB2A, CALM2, ABCD3, UBE2N, PDE3A, ATP1B1, RAMAC, STRIP2, RAB10, DMAC2L, NDST1, PRMT6, POLR1F, PPP1R8,
ATF6, EIF3M, UCHL3, DCAF13, MED6, LYPLA1, NAA20, AGFG1, ELOC, TMEM70, EIF4G2, PAICS, VTA1, MACROH2A2, EID2, PSME3, ATP2B4, SERBP1, FCMR, ST3GAL6, PPP1CC, PYROXD1, CCDC43, TOMM70, UXS1,
HPF1, WDR82, HRH2, PIGW, BCAP29, ELOA, MAP1LC3B, RAB11A, MRPL3, PTP4A2, MTMR9, AIMP2, REEP5, GAR1, BRD7, RNASEH2B, SMIM13, TSPYL5, PDPN, MET, CTSL, CHAC2, OCIAD2, SH3GLB1, CDH13,
GLRX3, RABGGTB, TIPRL, CLIC4, PREP, DSC2, MIEF1, PSMA3, PFN2, CHMP4B, PSMB2, SLC16A1, TSN, AP1S2, CALM3, SAAL1, GSK3B, ATXN10, AGPS, TTC27, MPHOSPH10, ACTR10, SLC35F5, RABL3, XRCC5,
DYNC1I2, VAMP7, MRPS22, LPCAT3, TXNDC15, PPP2R5C, PEX13, PSMC4, NUDT4, C6orf120, GBE1, KHDRBS1, RTRAF, COX16, GTPBP8, PDCD10, CSNK2A1, CENPL, ANXA7, FARSB, UBE2A, SRP72, DCTN4, PDSS1, MOB4,
MTX2, EPRS1, MRPL47, BTF3L4, SSBP1, UBE2E3, SYAP1, SLC25A15, YWHAB, THSD4, FDX1, RPP40, NRAS, GCLM, ATXN7L3B, GART, CMTM4, KLHL41, PPP2R5E, NDC1, FAM120A, MSX2, OLA1, PIGU, HBS1L,
NSF, SSB, EIF5A
